Gene list: negative regulation of microtubule polymerization or depolymerization (GO:0031111)
Species: Drosophila melanogaster
Database: FlyEnrichr library GO Biological Process 2018
Set type: genes annotated to a Gene Ontology biological process

Genes (11):
- Vhl (von Hippel-Lindau)
- Cep135 (Centrosomal protein 135kDa)
- Patronin (patronin)
- Tbcd (Tubulin-binding cofactor D)
- beta-Spec (beta Spectrin)
- Apc2 (Adenomatous polyposis coli 2)
- alpha-Spec (alpha Spectrin)
- shot (short stop)
- Apc (APC-like)
- tacc (transforming acidic coiled-coil protein)
- dar1 (dendritic arbor reduction 1)
